GO term: positive regulation of ERK1 and ERK2 cascade
Species: Caenorhabditis elegans
Database: Gene Ontology annotations
Description: Any process that activates or increases the frequency, rate or extent of signal transduction mediated by the ERK1 and ERK2 cascade.
Identifier: GO:0070374
Synonyms: positive regulation of ERK1 and ERK2 signaling pathway; positive regulation of ERK1 and ERK2 signalling pathway; positive regulation of ERK1/2 cascade; up regulation of ERK1 and ERK2 cascade; up-regulation of ERK1 and ERK2 cascade; upregulation of ERK1 and ERK2 cascade
Parent terms: is a positive regulation of MAPK cascade; is a regulation of ERK1 and ERK2 cascade
Regulates: positively regulates ERK1 and ERK2 cascade
Aspect: biological process
Evidence codes: IBA biological aspect of ancestor

Genes annotated directly (1):
- pde-6 (Phosphodiesterase;putative 3',5'-cyclic phosphodiesterase pde-6): involved in, IBA
